# kyphomelic dysplasia

Organism: Homo sapiens
Source: Alliance of Genome Resources disease annotations
Evidence codes: IAGP association of genotype and phenotype

A bone remodeling disease characterized by bowing of the limbs, primarily affecting the femurs that has material basis in homozygous mutation in the CCN2 gene on chromosome 6q23.

Associated genes (1):
- CCN2 (cellular communication network factor 2): implicated, IAGP

Identifier: DOID:0061155
Synonyms: congenital bowing with short bones; KMD; pseudocampomelia
Parent terms: is a autosomal recessive disease; is a bone remodeling disease; is a bone development disease; is a Multiple Abnormalities
